# resistance to chemicals: decreased (2-phenylethylamine)

Organism: Saccharomyces cerevisiae S288C
Source: Saccharomyces Genome Database phenotype annotations

Genes whose perturbation gives this phenotype (1):
- IRC8 (Irc8p): null, large-scale survey PMID:10407277

Parent terms: is a resistance to chemicals: decreased
